autosomal dominant nonsyndromic deafness 23
Rattus norvegicus, Rat Genome Database disease ontology annotations

An autosomal dominant nonsyndromic deafness that is characterized by prelingual onset with high frequency progressive hearing loss and has material basis in mutation in the SIX1 gene on chromosome 14q23.

Identifier: DOID:0110553
Synonyms: autosomal dominant deafness 23; AUTOSOMAL DOMINANT NONSYNDROMIC HEARING LOSS 23; deafness, autosomal dominant nonsyndromic sensorineural 23; DFNA23
Parent terms: is a autosomal dominant nonsyndromic deafness
Evidence codes: ISO sequence orthology

Genes annotated directly (1):
- Six1 (SIX homeobox 1): ISO from CTD; ISO from OMIM; ISO from ClinVar PMID:10777717
